FOXN2 (forkhead box N2)
Homo sapiens, ChEA3 tissue library, muscle

Content: genes co-expressed with the factor in samples of this tissue

Co-expressed genes (300):
ZNF510, ZNF484, AHCTF1, HCFC2, VCPIP1, POLK, ZNF644, ERBIN, LIN7C, SLC35F5, SMU1, FANCM, CEP97, CEP192, LTN1, ZZZ3, MLH3, MAP3K2, NBN, WAPL, SEPSECS, CHD9, LMBRD2, ERCC6L2, RTTN,
ZBTB11, TRMT5, CRNKL1, ARHGAP12, CENPC, FNIP1, ZNF451, PIK3CA, APC, TOGARAM1, ZNF790, INPP4B, PGGT1B, KRIT1, VPS13C, RPS6KC1, AFG2A, ARFGEF1, CEP85L, PIKFYVE, TTC21B, MORC3, ZFX, RBAK, ZBTB41,
PTAR1, WASHC4, SACS, MED13, IBTK, BAG5, ATF2, BARD1, DMXL1, INTS2, DCUN1D1, MYO9A, RANBP2, XRN1, SBNO1, TRIP11, CPLANE1, CEP57L1, SKIC3, CNOT6L, SMC6, BIRC6, SWT1, CEP128, ZFP30,
SPAG9, ZNF800, ICE1, G3BP1, KRR1, CEP44, UTP20, LIN54, ZBTB24, MIGA1, ST7L, BNIP2, NOC3L, ZNF148, SRBD1, NPAT, ZNF772, XIAP, RELL1, RBM27, SETX, ZNF227, CDKAL1, SPAST, USP37,
MGA, CCNT1, NR3C1, MSH3, BRWD1, GPSM2, NBEAL1, MTREX, ZNF805, BLTP3B, MFN1, ELK4, PEX13, SNX13, ZBTB35, ANKAR, CEP295, ZNF573, APLF, ZNF17, ANGEL2, DR1, CCDC18, ATM, PIK3R4,
TLK2, ZBTB6, OTULIN, ROCK2, SCLT1, ATR, CAMSAP2, CEP350, PCF11, KLF12, UHMK1, SP3, CHM, TENT2, SCAF8, TRIP12, TTLL7, MAP3K4, TBCCD1, ZCCHC4, KLHL28, ZNF555, NAA15, HOOK3, PTPN4,
GDAP2, ZNF569, RNF169, PPP6R3, ZBED6, TGS1, FSBP, UBE3A, SRFBP1, SENP6, UBR1, RAPGEF6, LPAR6, ICE2, CACUL1, POLA1, BCLAF1, ZNF568, CEP70, RLIM, ZNF615, ZNF624, SLF2, GPBP1L1, RELCH,
MAN1A2, SMAD4, VPS8, METTL25, KANSL1L, ZNF283, MTX3, SPG11, UTP23, ZNF81, ZNF543, CWF19L2, ZNF461, PHF3, KDM5A, DST, ZNF234, MAP4K3, RO60, ANKRD36, AKAP9, IKZF2, BDP1, ORC2, ZMYM4,
ZC3H12C, NUP54, CEP112, BROX, ZDHHC17, STAG1, ZNF417, ZNF189, NEK1, ARMC8, OSBPL10, RLF, CCDC66, TULP4, TRPM7, ZW10, LNPK, ZHX1, ATG2B, SENP5, LRP6, N4BP2L2, ANKRD36C, MKLN1, PHC3,
SMC5, CCDC7, ZNF654, ZNF776, NHLRC3, TBC1D31, PRMT9, THADA, GTF2A1, CLOCK, ESCO1, PIK3C3, AL109923.1, NRIP1, INVS, ALMS1, ZNF639, ARHGEF12, CPSF2, RSBN1L, DHX29, PAPOLG, ZNF559, FCHO2, FBXL4,
RB1CC1, USP34, TRAPPC11, ANKRD13C, TRAPPC8, RP11-176H8.1, ZNF638, RAB3GAP2, ZNF680, UBE2W, ZNF45, RUFY2, AGPAT5, PPP4R3B, USP9X, UFL1, ZNF721, MET, ZNF441, EEF1AKMT2, RUFY3, CPED1, TBC1D12, LNPEP, DENND4C,
FBXW7, KBTBD6, CYLD, RBM15, SIM1, ODR4, FGD4, RIF1, ATAD2B, ZNF614, ASAH2B, ATP11B, ZNF782, PHIP, ZNF264, WDR7, HELQ, ZNF304, ZBTB20, CALCRL, TCP11L2, PIBF1, CWC22, PTPDC1, RNF6
